Organism: Rattus norvegicus
Source: Gene Ontology annotations
Aspect: biological process
Evidence codes: IEA electronic annotation; IMP mutant phenotype; ISO sequence orthology; ISS sequence or structural similarity

Genes annotated directly (3):
- Ociad1 (OCIA domain containing 1): involved in, ISS; ISO
- Prdm4 (PR/SET domain 4): involved in, IMP PMID:23048031
- Smyd5 (SMYD family member 5): involved in, IEA; ISO

Genes annotated directly: acts upstream of or within, ISO (4):
- Dicer1 (dicer 1 ribonuclease III)
- Kdm3a (lysine demethylase 3A)
- Kdm4c (lysine demethylase 4C)
- Tead2 (TEA domain transcription factor 2)

Genes annotated directly: involved in, ISO (5):
- Mir146a (microRNA 146a)
- Mir295-1 (microRNA 295-1)
- Mir295-2 (microRNA 295-2)
- Nsun2 (NOP2/Sun RNA methyltransferase 2)
- Tgfbr2 (transforming growth factor, beta receptor 2)

Further genes annotated to more specific terms (62):
Ccnk, Cdk12, Cdk13, Cdk6, Dhx36, Eif2ak2, Esrrb, Foxc1, Fzd1, Gsk3b, Hes1, Hes5, Hnrnpu, Hoxb4, Hspa9, Jag1, Kat5, Lbh, Ltbp3, Mir100, Mir125a, Mir137, Mir154, Mir21, Mir34a,
Mtch2, N4bp2l2, Ncoa3, Nelfb, Nfe2l2, Nkx2-5, Notch1, Nr5a2, Nr6a1, Nudt21, Pdgfra, Prickle1, Prkdc, Ptn, Pus7, Pwp1, Rbm24, Rest, Setd1a, Sirt6, Slc4a11, Sox5, Sox6, Sox9, Sp7,
Stat3, Tacstd2, Tbx5, Tcf15, Tgfb2, Tmsb4x, Trim6, Vsir, Wnt3, Yap1, Ythdf2, Zfp36l2

GO term: regulation of stem cell differentiation
Any process that modulates the frequency, rate or extent of stem cell differentiation.
Identifier: GO:2000736
Parent terms: is a regulation of cell differentiation
Regulates: regulates stem cell differentiation
Child terms with annotated genes: regulation of cardioblast differentiation (5); regulation of hematopoietic stem cell differentiation (13); negative regulation of stem cell differentiation (27); positive regulation of stem cell differentiation (26); regulation of mesenchymal stem cell differentiation (13)
